BL5049 (POLD3)
Homo sapiens, Harmonizome dataset NURSA Protein Complexes

Set type: protein complex
Association: protein-protein complex associations by identification of protein in complex recovered using IP-MS
Measurement: protein complex by immuno-precipitation followed by mass spectrometry

Genes (225):
MAD1L1, WDR82, LAS1L, DIS3L2, DDX5, PCBP1, CCT2, DDX17, CLPP, NUDC, DNM2, SEPTIN9, CCNK, CUL9, MAP2K2, SEPTIN2, RANGAP1, TTK, CSE1L, PLOD2, RIPK1, DIDO1, MAGED2, SETD1A, CNN2,
PUF60, MSH6, CCT5, KIF23, PTBP1, IPO5, RAD51AP1, EIF4A3, NIBAN2, TRIM21, PRDX1, EXOSC6, RUVBL1, TUBB7P, TUBB6, NDRG1, TUBB4B, HSP90AA1, EPB41L2, AFF1, RPS4Y1, ANXA1, RPLP0, CAPG, RAVER1,
SEC16A, CDC37, YWHAE, SHOC2, CTNND1, RPL13, CPSF6, SNRPA1, RPL17, DYNLL2, ANXA2, KHDRBS1, STAM2, DSG1, UBA52, IQGAP1, VIM, SMC3, RPL13A, KIF11, MSH2, CNOT11, AHSA1, EIF4A1, PDXDC1,
CCAR2, RBM26, NEB, GTF2I, SNRNP200, PABPC4, SMC1A, GCN1, HNRNPK, ATG16L1, EIF4G1, ACTG2, CNOT3, RXRB, HSPA6, MATR3, RUVBL2, GIGYF1, CLASP2, MTA2, DSP, FHL3, PSMC6, EPRS1, QKI,
SMC2, EIF4A2, U2AF1, FLYWCH2, RIN1, WDR18, MYH9, DYNC1H1, MED17, KPNA4, SEPTIN8, TRIM28, GAPDH, BABAM1, HDLBP, PDS5A, TEX10, MYH11, BAG6, HSP90AB1, TANC1, MAP2K1, SBNO1, CEP170, MED4,
PDE3A, STAT5B, RPL21, POLD3, RPL8, EFTUD2, TUBA1C, RAP1GDS1, TARDBP, ANLN, PCBP2, ACTG1, DNM3, PARVA, CHTF18, KPNA1, AHNAK, MLLT1, MLLT3, PELP1, NUMA1, RPL10A, RFC2, ARHGAP17, RPA1,
HSPA8, HELLS, FEN1, YKT6, CNOT1, HSPB1, PSME3, POLD1, ZC3H14, HUWE1, EEF1A2, KIFC1, SMC4, HSPA1L, NUCLEOLIN, PFKP, COASY, UBE2S, PUM1, NPM1, FASN, CCNA1, DDX3Y, CCT7, DDIT4,
SENP3, RFC4, LGALS7B, ELAVL1, POLD4, CNOT10, DIAPH3, HCFC1, CLASP1, HSPD1, KIF2C, DDX39A, NELFCD, TUBB, CKAP5, LMNA, CCT4, CNOT2, TRIP13, RFC3, CIZ1, TUBA4A, POLD2, SMARCA4, PCBP3,
PRPF6, TUBA3E, RACGAP1, HSPA5, HLTF, ECT2, MARS1, SCAF8, LIMCH1, STAG2, RAD50, SEPTIN7, NOL9, EXOC1, NOL3, TK1, C4B, ABCF3, HSPA1B, PHGDH, HSPA2, INTS1, BAG3, TUBB2A, HNRNPU
